long-chain fatty acid import into cell
Danio rerio, Gene Ontology annotations

The directed movement of a long-chain fatty acid from outside of a cell into a cell. This may occur via transport across the plasma membrane or via endocytosis. A long-chain fatty acid has an aliphatic tail containing 13 to 22 carbons.

Identifier: GO:0044539
Synonyms: long-chain fatty acid uptake
Parent terms: is a long-chain fatty acid transport; is a import into cell; is a lipid import into cell
Aspect: biological process
Evidence codes: ISS sequence or structural similarity

Genes annotated directly (1):
- spx (spexin hormone): involved in, ISS
